Organism: Canis lupus familiaris
Source: Gene Ontology annotations
Aspect: biological process
Evidence codes: IEA electronic annotation

Genes annotated directly (1):
- MICALL1 (MICAL like 1): involved in, IEA

GO term: slow endocytic recycling
The directed movement of membrane-bounded vesicles from deep (non-peripheral) compartments endocytic compartments back to the plasma membrane where they are recycled for further rounds of transport.
Identifier: GO:0032458
Parent terms: is a endocytic recycling
